# angiotensin-mediated vasodilation involved in regulation of systemic arterial blood pressure

Organism: Mus musculus
Source: Gene Ontology annotations
Aspect: biological process
Evidence codes: IDA direct assay; IMP mutant phenotype

The process that increases the diameter of a blood vessel via the renin-angiotensin system.

Genes annotated directly (5):
- G6pdx (glucose-6-phosphate dehydrogenase X-linked): acts upstream of or within, IMP PMID:15998684
- Agtr2 (angiotensin II receptor, type 2): acts upstream of or within, IMP PMID:10425188 | involved in, IDA PMID:10425188; IMP PMID:10425188
- Agt (angiotensinogen): involved in, IDA PMID:10425188; IMP PMID:10425188; IMP PMID:27217404
- Mrgprd (MAS-related GPR, member D): involved in, IMP PMID:27217404
- Mas1 (MAS1 proto-oncogene, G protein-coupled receptor): involved in, IMP PMID:27217404

Identifier: GO:0002033
Synonyms: vasodilation by angiotensin involved in regulation of systemic arterial blood pressure
Parent terms: is a negative regulation of systemic arterial blood pressure; is a vasodilation; part of maintenance of blood vessel diameter homeostasis by renin-angiotensin
